GO0045859 regulation of protein kinase activity
Homo sapiens, miEAA, miRWalk GO mature

microRNAs (45):
- hsa-miR-27a-3p
- hsa-miR-16-5p
- hsa-miR-608
- hsa-miR-185-5p
- hsa-miR-215-5p
- hsa-miR-137-3p
- hsa-miR-29c-3p
- hsa-miR-423-5p
- hsa-miR-32-5p
- hsa-miR-192-5p
- hsa-miR-15a-5p
- hsa-miR-224-5p
- hsa-miR-106b-5p
- hsa-miR-29a-3p
- hsa-miR-744-5p
- hsa-miR-100-5p
- hsa-miR-320a-3p
- hsa-miR-26b-5p
- hsa-miR-30c-5p
- hsa-miR-146a-5p
- hsa-miR-197-3p
- hsa-miR-132-3p
- hsa-miR-484
- hsa-miR-195-5p
- hsa-miR-92a-3p
- hsa-let-7b-5p
- hsa-miR-330-3p
- hsa-miR-335-5p
- hsa-miR-96-5p
- hsa-miR-1-3p
- hsa-miR-29b-3p
- hsa-miR-26a-5p
- hsa-miR-99b-5p
- hsa-miR-144-3p
- hsa-miR-99a-5p
- hsa-miR-103a-3p
- hsa-miR-181b-5p
- hsa-miR-378a-3p
- hsa-miR-93-3p
- hsa-miR-24-3p
- hsa-miR-216a-5p
- hsa-miR-375-3p
- hsa-miR-377-3p
- hsa-miR-877-3p
- hsa-miR-193b-3p
